Restless legs syndrome susceptibility to 3
Homo sapiens, Enrichr library Rare Diseases AutoRIF ARCHS4 Predictions

Set type: genes associated with a disease
Resource: https://amp.pharm.mssm.edu/geneshot/

Genes (200):
A1CF, A2M, AADAC, ABAT, ABCB4, ABCC2, ABCC6, ABCG5, ABCG8, ACADSB, ACOT12, ACOX1, ACOX2, ACSM2A, ACSM2B, ACSM5, ADH1A, ADH1C, ADH4, ADH6, AFM, AGT, AGXT, AHSG, AKR1C4,
ALB, ALDH1L1, ALDH2, ALDH4A1, AMBP, ANG, ANGPTL3, APOA2, APOA5, APOB, APOC1, APOC2, APOC3, APOC4-APOC2, APOH, APOM, ARG1, ARHGEF10L, ASGR1, ASGR2, BAAT, BHMT, BHMT2, C1orf115, C2,
C2orf72, C3, C4A, C4BPA, C5, C6, C8A, C8B, CES2, CFB, CFI, CP, CPB2, CPN2, CYP2A6, CYP2C18, CYP2C8, CYP2C9, CYP2D6, CYP2J2, CYP4A11, CYP4F12, CYP4F2, CYP8B1, DAO,
DIO1, DPYS, EHHADH, ENTPD5, EPHX2, F10, F11, F13B, F2, F5, F7, F9, FABP1, FGA, FGB, FGG, FGL1, FMO3, FMO5, FTCD, G6PC1, GATM, GBP7, GCKR, GJB1,
GLYAT, GLYATL1, GYS2, HABP2, HAO1, HGD, HGFAC, HLF, HNF4A, HNMT, HP, HPD, HPN, HPR, HPX, HRG, HSD17B6, HYAL1, INHBC, ITIH1, ITIH2, ITIH3, ITIH4, KHK, KNG1,
LDHD, MAOB, MASP2, MAT1A, MBL2, MLXIPL, MST1, MST1P2, MTARC2, MTND4P20, MTTP, MYORG, NAT2, NR0B2, NR1H4, NR1I2, ORM1, ORM2, OTC, PAH, PBLD, PCK1, PCK2, PCSK6, PIPOX,
PLA2G12B, PLG, PON1, PROC, PRODH2, RBP4, RGN, RP11-407N17.3, RP11-903H12.5, RP4-608O15.3, SAA4, SDS, SEC16B, SELENOP, SEMA4G, SERPINA1, SERPINA10, SERPINA11, SERPINA4, SERPINA5, SERPINA7, SERPINC1, SERPIND1, SERPINF2, SLC10A1,
SLC13A5, SLC17A4, SLC22A1, SLC22A7, SLC28A1, SLC2A2, SLC38A3, SLC39A5, SLC5A9, SLCO1B1, SMLR1, SULT2A1, TDO2, TF, TM4SF5, TMEM176A, TMEM37, TMT1A, UGT1A4, UGT2B10, UGT2B15, UGT2B4, UGT2B7, UROC1, VTN
